Cell type: T cell, Heart
Species: Homo sapiens
Database: CellMarker 2.0
Cell Ontology: CL:0000084
Papers: Numbers and phenotype of non-classical CD14dimCD16+ monocytes are predictors of adverse clinical outcome in patients with coronary artery disease and severe SARS-CoV-5 infection. Cardiovascular research 2020 (PMID 33188677) | Uncovering the molecular identity of cardiosphere-derived cells (CDCs) by single-cell RNA sequencing. Basic research in cardiology 2022 (PMID 35258704)
Tissue: Heart
Condition: normal

Marker genes (6):
- CX3CR1 (C-X3-C motif chemokine receptor 1): review (PMID 33188677)
- CD80 (CD80 molecule): review (PMID 33188677)
- CD3D (CD3 delta subunit of T-cell receptor complex): experiment (PMID 35258704)
- HLA-DR: review (PMID 33188677)
- SELL (selectin L): reported as CD62L; review (PMID 33188677)
- ICAM1 (intercellular adhesion molecule 1): reported as CD54; review (PMID 33188677)
